microRNA: gga-miR-449c-3p
Species: Gallus gallus
Database: miRDB v6.0
Method: targets predicted by MirTarget, scored from 50 to 100; a score above 80 is most likely real

Predicted targets, score 80 to 90 (63):
- ARL11 (ADP ribosylation factor like GTPase 11)
- LSM14A (LSM14A, mRNA processing body assembly factor)
- C6orf62 (C6orf62 homolog)
- POLDIP2 (DNA polymerase delta interacting protein 2)
- IVD (isovaleryl-CoA dehydrogenase)
- DGKQ (diacylglycerol kinase theta)
- HDAC9 (histone deacetylase 9)
- GPR12 (G protein-coupled receptor 12)
- PPIL4 (peptidylprolyl isomerase like 4)
- SERINC5 (serine incorporator 5)
- BAG3 (BCL2 associated athanogene 3)
- ADPRM (ADP-ribose/CDP-alcohol diphosphatase, manganese dependent)
- AGPAT5 (1-acylglycerol-3-phosphate O-acyltransferase 5)
- SCOC (short coiled-coil protein)
- TXLNG (taxilin gamma)
- NET1 (neuroepithelial cell transforming 1)
- FAM126A (family with sequence similarity 126 member A)
- NCOA1 (nuclear receptor coactivator 1)
- ANKFY1 (ankyrin repeat and FYVE domain containing 1)
- CARMIL1 (capping protein regulator and myosin 1 linker 1)
- DPP9 (dipeptidyl peptidase 9)
- LSM11 (LSM11, U7 small nuclear RNA associated)
- GALNT12 (polypeptide N-acetylgalactosaminyltransferase 12)
- NKAIN4 (Na+/K+ transporting ATPase interacting 4)
- KDM4A (lysine demethylase 4A)
- NUCB2 (nucleobindin 2)
- BICDL1 (BICD family like cargo adaptor 1)
- PLEKHA8 (pleckstrin homology domain containing A8)
- GLS2 (glutaminase 2)
- RNF44 (ring finger protein 44)
- TSTD1 (thiosulfate sulfurtransferase like domain containing 1)
- SLC35E1 (solute carrier family 35 member E1)
- GID8 (GID complex subunit 8)
- EPHX1 (epoxide hydrolase 1)
- RTF1 (RTF1 homolog, Paf1/RNA polymerase II complex component)
- NFILZ (NFIL3 like basic leucine zipper)
- UGCG (UDP-glucose ceramide glucosyltransferase)
- MEX3A (mex-3 RNA binding family member A)
- PAK1IP1 (PAK1 interacting protein 1)
- MSL2 (MSL complex subunit 2)
- SEPTIN2 (septin 2)
- ISL1 (ISL LIM homeobox 1)
- HAVCR (hepatitis A virus cellular receptor homolog)
- SKI (SKI proto-oncogene)
- ATG4B (autophagy related 4B cysteine peptidase)
- S100B (S100 calcium binding protein B)
- CAPSL (calcyphosine like)
- SMCR8 (Smith-Magenis syndrome chromosome region, candidate 8)
- HS3ST3A1 (heparan sulfate-glucosamine 3-sulfotransferase 3B1)
- WSCD1 (WSC domain containing 1)
- NOPCHAP1 (NOP protein chaperone 1)
- EIF2AK4 (eukaryotic translation initiation factor 2 alpha kinase 4)
- LEMD2 (LEM domain containing 2)
- MFAP3 (microfibrillar associated protein 3)
- HAPLN1 (hyaluronan and proteoglycan link protein 1)
- PITPNM2 (phosphatidylinositol transfer protein membrane associated 2)
- PARG (poly(ADP-ribose) glycohydrolase)
- C9orf40 (C9orf40 homolog)
- SLCO2A1 (solute carrier organic anion transporter family member 2A1)
- CUL1 (cullin 1)
- NIPAL2 (NIPA like domain containing 2)
- BOD1 (biorientation of chromosomes in cell division 1)
- ZNF704 (zinc finger protein 704)

Predicted targets, score 90 to 100 (28):
DDX28 ELFN1 SLC12A4 CHDH SHISA1 BCL7A KCNA4 LIG3 GTF2A1 GORAB KLF6 PIK3R3 ATP9B UBE2N METTL11B SLC6A20 SCARB2 CREB1 SDR16C5 ZNF608 FOXK1 DNAAF9 PDIK1L CBX7 YWHAG
C1orf146 TMEM132B IGDCC3

Transcript models since retired from RefSeq, score 80 or more (22):
XM_004945565, XM_015277514, XM_015286046, XM_015291206, XM_004949695, XM_015281439, XM_015289832, XM_421376, XM_015287800, XM_015279752, XM_015276165, XM_015277555, XM_015280597, XM_015293332, XM_015287209, XM_015288288, XM_015276166, XM_004944170, XM_003641916, XM_004937316, XM_015288829, XM_015281434
